Organism: Homo sapiens
Source: Enrichr library ProteomicsDB 2020
Set type: proteins with high abundance in a cell line or tissue by mass spectrometry
Resource: https://www.proteomicsdb.org/

Genes (275):
AASDHPPT, ABI2, ADAT1, AFF4, AGAP1, AHDC1, AHSG, AKT3, AMOTL2, ANKRD39, ANKS1A, ANXA5, AP5S1, ARHGAP39, ARHGDIA, ARHGEF11, ARHGEF40, ARL2BP, ARMC9, ARSA, ASAH1, ASB9, ASRGL1, ATG13, ATOX1,
ATP6V0D2, ATP6V1A, ATP6V1B2, ATP6V1C1, ATP6V1E1, ATP6V1H, BARD1, BCL9, BCOR, BOLA2B, C15orf40, C2orf69, CA8, CADPS, CALU, CAMSAP2, CAP1, CAPG, CASZ1, CBFA2T2, CCDC33, CCDC88A, CCND1, CCNT2, CD109,
CDK2, CEP170, CIRBP, CKS1B, CNN3, CNRIP1, CPEB4, CPQ, CSPP1, CTHRC1, CYTH3, DBI, DCLK1, DMXL2, DOCK7, DSTYK, DTWD2, DYNLT3, ECM1, EHBP1, EIF2S1, EIF2S2, EIF2S3, EIF4A1, EIF5A2,
EMC9, ENO2, EPC1, EPS8, EVI5, FAAP100, FARP2, FASN, FBXL8, FBXO9, FCER1G, FEZ2, FKBP7, FLCN, FMN1, FOXJ3, FRMD4A, FRMD6, FUS, GALE, GAS7, GDAP2, GDF15, GFPT1, GMPR,
GNPDA1, GPN2, GPNMB, GSTO1, GTF2IRD1, GYG2, GZF1, HDAC6, HNRNPA3, HPS5, HS1BP3, HSP90B1, HSPA2, IFT81, ITGB8, ITPKB, IVNS1ABP, KCTD14, KDM6A, KIAA0930, KIF1B, KIF3C, LAMA1, LATS1, LDHB,
LDLRAP1, LGALS3, LIMA1, LMTK2, LPIN1, LUZP1, LYST, LZTS1, MAGEA1, MAGED1, MAGED2, MANSC1, MAP4K3, MAP7D2, MBNL2, MCC, MDH1, MEA1, MED31, MELTF, MESD, MICAL3, MIMS2, MLPH, MPLKIP,
MTMR10, MYH10, MYO10, MYO1D, MYO5A, MZT1, NABP2, NAV2, NCAPH2, NDEL1, NEU1, NF1, NHEJ1, NHSL1, NUCLEOLIN, OSBPL6, OTUD7B, PARK7, PEBP1, PGM1, PHF12, PIKFYVE, PIP4K2C, PIR, PJA1,
PJA2, PKLR, PLEKHA5, PLXNA2, POGK, POLI, PPFIA1, PPM1H, PPP1CC, PPP1R11, PPT2, PRAME, PRKD1, PRSS3, QPCT, R3HCC1L, RAI1, RANBP10, RANBP9, RAP1GAP, RBMS1, RCCD1, RENBP, REST, RNF7,
RP9, RPS6KA5, RYBP, S100A1, S100B, SARM1, SASH1, SCIN, SDCBP, SDSL, SENP6, SEPTIN10, SERGEF, SHMT1, SIK2, SLC27A3, SMS, SMYD5, SNCA, SNX14, SOX10, SPAG9, SPATS2, SPECC1L, SPIRE1,
SPTBN1, SQSTM1, SREBF2, SRSF8, SSH2, STXBP1, SYTL2, TANC1, TBC1D22B, TBC1D7, TBX3, TCEAL1, TDRD7, TFAP2A, TIMP2, TIMP3, TMF1, TNRC18, TNRC6C, TPCN1, TRERF1, TTC21B, TTC4, TTL, TUBGCP5,
TWF1, TYW5, UPP1, USP40, VAT1, VGF, WDFY1, WDR4, WDR47, WDR81, WIPI1, YAF2, YBX1, YTHDF3, YWHAB, YWHAE, ZBTB2, ZC3HAV1L, ZCCHC17, ZFAND6, ZFYVE16, ZNF24, ZNF428, ZNF579, ZNF787

Gene list: Melanoma UACC-257 BTO:0004233 UACC257 NCI60
